CAMK1
Homo sapiens, Enrichr library BioPlex 2017

Set type: proteins that physically interact with the named protein or belong to its complex
Resource: http://bioplex.hms.harvard.edu/

Genes (11):
- CDO1 (cysteine dioxygenase type 1)
- CGB2 (chorionic gonadotropin subunit beta 2)
- FAM153B (family with sequence similarity 153 member B)
- TAFA3 (TAFA chemokine like family member 3)
- CCDC106 (coiled-coil domain containing 106)
- CAMK1D (calcium/calmodulin dependent protein kinase ID)
- PHF19 (PHD finger protein 19)
- PNKD (PNKD metallo-beta-lactamase domain containing)
- IL16 (interleukin 16)
- EPHA1 (EPH receptor A1)
- ST6GALNAC3 (ST6 N-acetylgalactosaminide alpha-2,6-sialyltransferase 3)
